Gene list: Static Tremor
Species: Homo sapiens
Database: Harmonizome dataset DisGeNET Gene-Phenotype Associations
Link: https://www.disgenet.org/browser/0/1/0/C0234378
Set type: phenotype
Association: gene-phenotype associations curated from genetic association studies
Measurement: genetic association by data aggregation from genome-wide association and other genetic association studies

Genes (62):
- TENM4 (teneurin transmembrane protein 4)
- ANO10 (anoctamin 10)
- STUB1 (STIP1 homology and U-box containing protein 1)
- BSCL2 (BSCL2 lipid droplet biogenesis associated, seipin)
- PARK7 (Parkinsonism associated deglycase)
- CYP2D6 (cytochrome P450 family 2 subfamily D member 6 (gene/pseudogene))
- FMR1 (fragile X messenger ribonucleoprotein 1)
- MT-CO3 (mitochondrially encoded cytochrome c oxidase III)
- PAFAH1B1 (platelet activating factor acetylhydrolase 1b regulatory subunit 1)
- TRH (thyrotropin releasing hormone)
- PIK3R5 (phosphoinositide-3-kinase regulatory subunit 5)
- NIPA1 (NIPA magnesium transporter 1)
- FGF14 (fibroblast growth factor 14)
- MT-ATP6 (mitochondrially encoded ATP synthase 6)
- MT-ND6 (mitochondrially encoded NADH dehydrogenase 6)
- ADRB2 (adrenoceptor beta 2)
- MT-ND5 (mitochondrially encoded NADH dehydrogenase 5)
- NDUFS2 (NADH:ubiquinone oxidoreductase core subunit S2)
- CHRM4 (cholinergic receptor muscarinic 4)
- GCH1 (GTP cyclohydrolase 1)
- KCND3 (potassium voltage-gated channel subfamily D member 3)
- MT-ND4L (mitochondrially encoded NADH 4L dehydrogenase)
- ALDH18A1 (aldehyde dehydrogenase 18 family member A1)
- ASXL1 (ASXL transcriptional regulator 1)
- SETX (senataxin)
- MFN2 (mitofusin 2)
- MT-ND2 (mitochondrially encoded NADH dehydrogenase 2)
- HTR1A (5-hydroxytryptamine receptor 1A)
- VAPB (VAMP associated protein B and C)
- ATXN1 (ataxin 1)
- ACHE (acetylcholinesterase (Yt blood group))
- ATP7A (ATPase copper transporting alpha)
- TET2 (tet methylcytosine dioxygenase 2)
- POLR3A (RNA polymerase III subunit A)
- TH (tyrosine hydroxylase)
- SF3B1 (splicing factor 3b subunit 1)
- PANK2 (pantothenate kinase 2)
- ITPR1 (inositol 1,4,5-trisphosphate receptor type 1)
- POLG (DNA polymerase gamma, catalytic subunit)
- SCN8A (sodium voltage-gated channel alpha subunit 8)
- MT-CO1 (mitochondrially encoded cytochrome c oxidase I)
- PPP2R2B (protein phosphatase 2 regulatory subunit Bbeta)
- MT-CYB (mitochondrially encoded cytochrome b)
- OPA3 (outer mitochondrial membrane lipid metabolism regulator OPA3)
- ADORA2A (adenosine A2a receptor)
- POLR3B (RNA polymerase III subunit B)
- ATXN3 (ataxin 3)
- ATXN2 (ataxin 2)
- XPA (XPA, DNA damage recognition and repair factor)
- PRKRA (protein activator of interferon induced protein kinase EIF2AK2)
- MT-ND1 (mitochondrially encoded NADH dehydrogenase 1)
- YWHAE (tyrosine 3-monooxygenase/tryptophan 5-monooxygenase activation protein epsilon)
- ATP13A2 (ATPase cation transporting 13A2)
- TMEM240 (transmembrane protein 240)
- FUS (FUS DNA/RNA binding protein)
- COQ2 (coenzyme Q2, polyprenyltransferase)
- TPP1 (tripeptidyl peptidase 1)
- DRD3 (dopamine receptor D3)
- REEP2 (receptor accessory protein 2)
- COL6A3 (collagen type VI alpha 3 chain)
- MT-ND4 (mitochondrially encoded NADH dehydrogenase 4)
- SCARB2 (scavenger receptor class B member 2)
